nitrergic neuron
Danio rerio, Alliance of Genome Resources curated wild-type expression

A nerve cell where transmission is mediated by nitric oxide.

Identifier: ZFA:0009240
Synonyms: nitrergic neurons
Parent terms: is a neuron
Aspect: zebrafish anatomy

Genes expressed here (1):
- nos1 (nitric oxide synthase 1 (neuronal)): (Hatching:Long-pec, immunohistochemistry) PMID:21159953; (Hatching:Pec-fin, immunohistochemistry) PMID:21159953; 1 more
